positive regulation of hydrogen peroxide catabolic process
Rattus norvegicus, Gene Ontology annotations

Any process that activates or increases the frequency, rate or extent of hydrogen peroxide catabolic process.

Identifier: GO:1903285
Synonyms: positive regulation of H2O2 catabolic process; positive regulation of hydrogen peroxide breakdown; positive regulation of hydrogen peroxide catabolism; positive regulation of hydrogen peroxide degradation; up regulation of H2O2 catabolic process; up regulation of hydrogen peroxide breakdown
Parent terms: is a positive regulation of catabolic process; is a regulation of hydrogen peroxide catabolic process; is a positive regulation of reactive oxygen species metabolic process
Regulates: positively regulates hydrogen peroxide catabolic process
Aspect: biological process
Evidence codes: IEA electronic annotation; IMP mutant phenotype; ISO sequence orthology

Genes annotated directly (2):
- Nnt (nicotinamide nucleotide transhydrogenase): involved in, IMP PMID:24722990
- Snca (synuclein alpha): involved in, IEA; ISO
